Organism: Caenorhabditis elegans
Source: WormEnrichr library GO Biological Process AutoRIF Predicted zscore
Set type: genes predicted for the term from their co-expression with genes already linked to it

Genes (200):
aat-3, abts-3, acy-1, aex-3, agr-1, anoh-2, apa-2, arcp-1, atgp-1, attf-4, B0198.3, bam-2, bug-1, C14A11.2, C29H12.6, C35E7.4, ccb-1, cdh-1, cdh-9, cdka-1, ceh-6, cest-19, cfi-1, che-12, che-2,
che-3, cla-1, clip-1, cls-3, cmk-1, cpna-5, ctbp-1, cutl-26, daf-19, daf-3, ddr-1, ddr-2, dep-1, dgk-1, dgk-3, dip-2, dop-5, dyn-1, dys-1, egl-10, egl-19, egl-2, egl-30, exc-7, F07A5.4,
F10E7.9, F10G8.8, F25F8.1, F26F12.3, F28E10.1, F32B5.7, F33G12.6, F47G4.4, F54C8.6, F54E4.3, F54G2.1, fln-2, fmi-1, fmil-1, frm-3, frm-8, gbb-1, glc-3, gogo-1, gpa-7, gpb-1, grdn-1, grk-1, H10E21.5, H11E01.3,
hda-4, hlb-1, hst-3.2, inx-1, jac-1, jip-1, jmjd-3.1, jnk-1, jph-1, K05F1.6, K09F5.6, klc-2, lad-2, ldb-1, lev-10, lgc-39, lge-1, lin-14, lin-17, lin-59, lrch-1, lrk-1, mab-20, madd-2, madd-4,
magi-1, mapk-15, marc-5, max-1, mfsd-6, mig-10, mig-39, miz-1, mpz-1, ncam-1, nep-21, nhl-3, nhr-1, nlr-1, nrx-1, olrn-1, pag-3, pitp-1, plc-1, plx-2, ptl-1, ptp-1, ptp-3, ptrg-1, qui-1,
rbf-1, rgs-6, rhgf-1, rig-1, rig-3, rpm-1, rpy-1, rrc-1, sad-1, sax-3, set-19, shn-1, sipa-1, slo-1, sma-9, spc-1, stn-1, sup-37, syd-1, syd-2, syg-1, syg-2, T28D6.4, tag-180, tag-278,
tba-5, tbc-16, ten-1, tmc-1, toca-1, tpa-1, trk-1, ttx-1, twk-2, twk-39, unc-1, unc-10, unc-103, unc-104, unc-13, unc-14, unc-16, unc-18, unc-2, unc-31, unc-33, unc-36, unc-41, unc-44, unc-51,
unc-53, unc-6, unc-7, unc-70, unc-73, unc-79, unc-80, unc-86, unc-9, vab-3, W03G11.4, wdfy-3, Y39G10AR.11, Y43F8C.3, Y54G2A.26, Y64G10A.7, Y67D8C.9, Y73F8A.5, Y97E10AR.1, zag-1, zfh-2, zfp-1, ZK265.7, ZK287.1, zoo-1

Gene list: synapse assembly (GO:0007416)
